Organism: Mus musculus
Source: miEAA, GO Annotations indirect mature

microRNAs (1):
- mmu-miR-9-5p

microRNA set: polysaccharide localization (GO:0033037)
